dental pulp necrosis
Mus musculus, Mouse Genome Informatics, Mammalian Phenotype annotations of single-gene genotypes

morphological changes resulting from pathological death of dental pulp tissue; usually due to irreversible damage

Identifier: MP:0013251
Synonyms: dentinal pulp necrosis; necrotic dental pulp; necrotic tooth pulp; tooth pulp necrosis
Parent terms: is a abnormal dental pulp morphology

Genes whose perturbation gives this phenotype (4):
- Ctsl (cathepsin L): Ctsl<nkt>/Ctsl<nkt> PMID:12163394
- Fam20c (FAM20C, golgi associated secretory pathway kinase): Fam20c<tm1Lex>/Fam20c<tm1Lex> PMID:22732358
- Il1r1 (interleukin 1 receptor, type I): Il1r1<tm1Imx>/Il1r1<tm1Imx> PMID:10595943
- Notum (notum palmitoleoyl-protein carboxylesterase): Notum<Gt(OST172035)Lex>/Notum<Gt(OST172035)Lex> PMID:26926082
